Organism: Candida parapsilosis CDC317
Source: Gene Ontology annotations
Aspect: biological process
Evidence codes: IEA electronic annotation

Genes annotated directly (2):
- SHM1 (glycine hydroxymethyltransferase): acts upstream of or within, IEA
- SHM2 (glycine hydroxymethyltransferase): acts upstream of or within, IEA

GO term: tetrahydrofolate interconversion
The chemical reactions and pathways by which one-carbon (C1) units are transferred between tetrahydrofolate molecules, to synthesize other tetrahydrofolate molecules.
Identifier: GO:0035999
Synonyms: folate cycle; folate transformations
Parent terms: is a one-carbon metabolic process; is a tetrahydrofolate biosynthetic process
